DNAJC3 (Homo sapiens): relations recorded in MSigDB transcription factor motif sets

DNAJC3 has its expression controlled by MEF2A; NR3C1; NRF1.